Lymphoma, Undifferentiated
Homo sapiens, DisGeNET, all sources

UMLS: C0024306
Class: Neoplastic Process

Score 0.3 or more (21):
- BCL2 (BCL2 apoptosis regulator)
- BCL6 (BCL6 transcription repressor)
- BHMT (betaine--homocysteine S-methyltransferase)
- CASP10 (caspase 10)
- CBS (cystathionine beta-synthase)
- CSF2 (colony stimulating factor 2)
- CSF3 (colony stimulating factor 3)
- CYP2E1 (cytochrome P450 family 2 subfamily E member 1)
- EPHX1 (epoxide hydrolase 1)
- FPGS (folylpolyglutamate synthase)
- HLA-DRB1 (major histocompatibility complex, class II, DR beta 1)
- IFNA2 (interferon alpha 2)
- MTHFR (methylenetetrahydrofolate reductase)
- PRF1 (perforin 1)
- SHMT1 (serine hydroxymethyltransferase 1)
- TFRC (transferrin receptor)
- TYMS (thymidylate synthetase)
- RAD54L (RAD54 like)
- BCL10 (BCL10 immune signaling adaptor)
- CHEK2 (checkpoint kinase 2)
- RAD54B (RAD54 homolog B)

Score below 0.1, mostly text-mined (4):
- TNFRSF8 (TNF receptor superfamily member 8)
- MYC (MYC proto-oncogene, bHLH transcription factor)
- FCGR3A (Fc gamma receptor IIIa)
- FCGR3B (Fc gamma receptor IIIb)
